Cpm
Mus musculus, miEAA, miRTarBase mature

microRNAs (19):
mmu-miR-1199-5p, mmu-miR-148a-3p, mmu-miR-148b-3p, mmu-miR-152-3p, mmu-miR-1927, mmu-miR-1960, mmu-miR-3087-3p, mmu-miR-3094-5p, mmu-miR-3098-3p, mmu-miR-3110-5p, mmu-miR-324-3p, mmu-miR-3471, mmu-miR-3966, mmu-miR-5125, mmu-miR-544-5p, mmu-miR-574-5p, mmu-miR-683, mmu-miR-7a-5p, mmu-miR-7b-5p
